# protein transport into membrane raft

Organism: Mus musculus
Source: Gene Ontology annotations
Aspect: biological process
Evidence codes: IDA direct assay; IMP mutant phenotype

The directed movement of a protein into a membrane raft. Membrane rafts are small (10-200 nm), heterogeneous, highly dynamic, sterol- and sphingolipid-enriched membrane domains that compartmentalize cellular processes.

Genes annotated directly (2):
- Reep2 (receptor accessory protein 2): acts upstream of or within, IDA PMID:20943918
- Rftn1 (raftlin lipid raft linker 1): involved in, IMP PMID:19414744

Further genes annotated to more specific terms (4):
Umod, Tsc2, Clip1, Cd24a

Identifier: GO:0032596
Synonyms: protein translocation into membrane raft; protein transport into lipid raft
Parent terms: is a protein transport within lipid bilayer; is a establishment of protein localization to membrane; is a protein localization to membrane raft
Child terms with annotated genes: B cell receptor transport into membrane raft (1); protein transport into plasma membrane raft (3)
